Organism: Homo sapiens
Source: Enrichr library Virus-Host PPI P-HIPSTer 2020
Set type: human proteins that interact, or are predicted to interact, with a virus or viral protein
Resource: http://phipster.org/

Genes (18):
ATM, BRCA1, CTNNB1, DHX9, ELAVL1, GRB2, ITGA4, PAICS, SFN, SRC, STAT1, STAT3, YWHAB, YWHAE, YWHAG, YWHAH, YWHAQ, YWHAZ

Gene list: Cowpox virus CPXV065 (gene: CPXV065 CDS)
